Set: monoatomic anion transmembrane transporter activity
Species: Homo sapiens
Database: Harmonizome dataset GO Molecular Function Annotations 2023
Description: Catalysis of the transfer of a negatively charged ion from one side of a membrane to the other. (Gene Ontology, GO_0008509)
Link: http://amigo.geneontology.org/amigo/term/GO:0008509
Set type: molecular function
Association: gene-molecular function associations from curated gene annotations
Measurement: association by literature curation

Genes (25):
- ANO1 (anoctamin 1)
- CCT8L2 (chaperonin containing TCP1 subunit 8 like 2)
- CFTR (CF transmembrane conductance regulator)
- CLCN6 (Cl-/H+ antiporter 6)
- CLCN7 (Cl-/H+ antiporter 7)
- LRRC8A (leucine rich repeat containing 8 VRAC subunit A)
- SLC12A5 (solute carrier family 12 member 5)
- SLC19A1 (solute carrier family 19 member 1)
- SLC1A1 (solute carrier family 1 member 1)
- SLC26A1 (solute carrier family 26 member 1)
- SLC26A10P (solute carrier family 26 member 10, pseudogene)
- SLC26A11 (solute carrier family 26 member 11)
- SLC26A2 (solute carrier family 26 member 2)
- SLC26A3 (solute carrier family 26 member 3)
- SLC26A4 (solute carrier family 26 member 4)
- SLC26A5 (solute carrier family 26 member 5)
- SLC26A6 (solute carrier family 26 member 6)
- SLC26A7 (solute carrier family 26 member 7)
- SLC26A8 (solute carrier family 26 member 8)
- SLC26A9 (solute carrier family 26 member 9)
- SLC39A14 (solute carrier family 39 member 14)
- SLC4A1 (solute carrier family 4 member 1 (Diego blood group))
- SLC4A2 (solute carrier family 4 member 2)
- SLC4A8 (solute carrier family 4 member 8)
- SLC5A5 (solute carrier family 5 member 5)
